retinitis pigmentosa 45
Caenorhabditis elegans, Alliance of Genome Resources disease annotations

A retinitis pigmentosa that has material basis in mutation in the CNGB1 gene on chromosome 16q13.

Identifier: DOID:0110402
Synonyms: CNGB1-RELATED CONDITION; CNGB1-RELATED DISORDERS; CNGB1-RELATED RETINOPATHY; RP45
Parent terms: is a autosomal recessive disease; is a retinitis pigmentosa
Evidence codes: IEA electronic annotation

Associated genes (1):
- tax-2 (Cyclic nucleotide-binding domain-containing protein): implicated via orthology, IEA based on CNGB1 (Hsa)
